Organism: Arabidopsis thaliana
Source: Gene Ontology annotations
Aspect: molecular function
Evidence codes: IDA direct assay

Genes annotated directly (2):
- NIP6;1 (NOD26-like intrinsic protein 6;1): enables, IDA PMID:16363796
- PMT5 (polyol/monosaccharide transporter 5): enables, IDA PMID:15598803

GO term: glycerol transmembrane transporter activity
Enables the transfer of glycerol from one side of a membrane to the other. Glycerol is 1,2,3-propanetriol, a sweet, hygroscopic, viscous liquid, widely distributed in nature as a constituent of many lipids.
Identifier: GO:0015168
Parent terms: is a carbohydrate transmembrane transporter activity; is a polyol transmembrane transporter activity
